GO term: L-glutamate dehydrogenase (NAD+) activity
Species: Candida albicans SC5314
Database: Gene Ontology annotations
Description: Catalysis of the reaction: L-glutamate + NAD+ + H2O = 2-oxoglutarate + NH4+ + NADH + H+.
Identifier: GO:0004352
Parent terms: is a L-glutamate dehydrogenase [NAD(P)+] activity
Aspect: molecular function
Evidence codes: IBA biological aspect of ancestor; IMP mutant phenotype

Genes annotated directly (1):
- GDH2 (glutamate dehydrogenase (NAD(+))): enables, IMP PMID:38178569; IMP PMID:32936835; IBA
